NFATC1 (nuclear factor of activated T cells 1) (part 2 of 4)
Homo sapiens, TFLink, small- and large-scale evidence

Targets, continued:
EIF1, EIF1AD, EIF1AX, EIF1B, EIF2A, EIF2AK1, EIF2AK2, EIF2AK3, EIF2AK4, EIF2B1, EIF2B2, EIF2B3, EIF2B4, EIF2B5, EIF2D, EIF2S1, EIF2S2, EIF2S3, EIF3A, EIF3B, EIF3D, EIF3E, EIF3F, EIF3G, EIF3H,
EIF3I, EIF3J, EIF3K, EIF3L, EIF3M, EIF4A1, EIF4A2, EIF4A3, EIF4B, EIF4E, EIF4E2, EIF4E3, EIF4EBP1, EIF4EBP2, EIF4EBP3, EIF4ENIF1, EIF4G1, EIF4G2, EIF4G3, EIF4H, EIF5, EIF5A, EIF5A2, EIF5B, EIF6,
EIPR1, ELAC1, ELAC2, ELAPOR2, ELAVL1, ELF1, ELF2, ELFN2, ELK1, ELK3, ELK4, ELL, ELL2, ELL3, ELMO1, ELMO2, ELMOD2, ELMOD3, ELOA, ELOB, ELOC, ELOF1, ELOVL1, ELOVL4, ELOVL5,
ELP1, ELP2, ELP3, ELP4, ELP5, ELP6, EMC1, EMC10, EMC2, EMC3, EMC4, EMC6, EMC7, EMC8, EMC9, EMCN, EMD, EME1, EME2, EMG1, EMILIN2, EML1, EML2, EML3, EML4,
EML6, EMP1, EMP2, EMP3, EMSY, ENAH, ENAM, ENC1, ENDOD1, ENDOG, ENDOV, ENG, ENKD1, ENKUR, ENO1, ENO2, ENO3, ENOPH1, ENOSF1, ENOX2, ENPP3, ENPP4, ENSA, ENTPD4, ENTPD5,
ENTPD6, ENTPD7, ENTR1, ENTREP3, ENY2, EOGT, EOLA1, EOLA2, EP300, EP400, EP400P1, EPAS1, EPB41, EPB41L2, EPB41L3, EPB41L4A, EPB41L5, EPC1, EPC2, EPCAM, EPDR1, EPG5, EPHA2, EPHA3, EPHA4,
EPHA5, EPHA7, EPHB1, EPHB2, EPHB4, EPHX1, EPHX2, EPHX3, EPM2A, EPM2AIP1, EPN1, EPOR, EPRS1, EPS15, EPS15L1, EPS8, EPS8L1, EPS8L2, ERAL1, ERAP1, ERAP2, ERBB2, ERBB3, ERBIN, ERC1,
ERCC1, ERCC2, ERCC3, ERCC4, ERCC5, ERCC6, ERCC6L, ERCC6L2, ERCC8, ERF, ERG, ERG28, ERGIC1, ERGIC2, ERGIC3, ERH, ERI1, ERI2, ERICH1, ERICH3, ERICH6, ERLEC1, ERLIN1, ERLIN2, ERMAP,
ERMARD, ERMP1, ERN1, ERO1A, ERO1B, ERP27, ERP29, ERP44, ERRFI1, ERV3-1, ERVFRD-1, ERVK3-1, ESAM, ESCO1, ESCO2, ESD, ESF1, ESM1, ESPL1, ESPN, ESR2, ESRP2, ESRRA, ESS2, ESYT1,
ESYT2, ESYT3, ETAA1, ETF1, ETFA, ETFB, ETFBKMT, ETFDH, ETFRF1, ETHE1, ETNK1, ETNK2, ETNPPL, ETS1, ETS2, ETV1, ETV2, ETV3, ETV4, ETV5, ETV6, EVA1A, EVA1B, EVA1C, EVC,
EVC2, EVI2A, EVI2B, EVI5, EVL, EWSR1, EXD1, EXD2, EXD3, EXO1, EXO5, EXOC1, EXOC2, EXOC3, EXOC4, EXOC5, EXOC6, EXOC6B, EXOC7, EXOC8, EXOG, EXOSC1, EXOSC10, EXOSC2, EXOSC3,
EXOSC4, EXOSC5, EXOSC6, EXOSC7, EXOSC8, EXOSC9, EXT1, EXT2, EXTL2, EXTL3, EYA3, EZH1, EZH2, EZR, F10, F11, F11R, F12, F2R, F2RL1, F2RL2, F2RL3, F3, F8, FAABTP,
FAAP100, FAAP20, FAAP24, FABP5, FADD, FADS1, FADS2, FADS3, FAF1, FAF2, FAHD1, FAHD2A, FAIM, FAM107A, FAM107B, FAM110A, FAM110D, FAM111A, FAM114A1, FAM114A2, FAM117A, FAM117B, FAM120A, FAM120AOS, FAM120B,
FAM120C, FAM124A, FAM124B, FAM131A, FAM131C, FAM133B, FAM135A, FAM13A, FAM13B, FAM149B1, FAM151B, FAM156A, FAM161A, FAM161B, FAM162A, FAM168A, FAM168B, FAM171B, FAM174A, FAM174B, FAM174C, FAM177A1, FAM185A, FAM186B, FAM187A,
FAM193A, FAM193B, FAM199X, FAM204A, FAM20C, FAM216A, FAM218A, FAM219A, FAM219B, FAM220A, FAM221B, FAM222A, FAM222B, FAM227A, FAM227B, FAM228B, FAM229B, FAM234A, FAM234B, FAM241A, FAM24B, FAM32A, FAM3A, FAM3C, FAM3D,
FAM43A, FAM47E, FAM50A, FAM53A, FAM53B, FAM53C, FAM76A, FAM76B, FAM78A, FAM81A, FAM86C1P, FAM89A, FAM89B, FAM8A1, FAM91A1, FAN1, FANCA, FANCB, FANCC, FANCD2, FANCE, FANCG, FANCI, FANCL, FANCM,
FANK1, FAP, FAR1, FAR2, FARP2, FARS2, FARSA, FARSB, FAS, FASN, FASTK, FASTKD1, FASTKD2, FASTKD3, FASTKD4, FASTKD5, FAT1, FAT4, FAU, FAXDC2, FBF1, FBH1, FBL, FBLN2, FBN1,
FBN2, FBRS, FBXL12, FBXL13, FBXL14, FBXL15, FBXL16, FBXL17, FBXL18, FBXL19, FBXL2, FBXL20, FBXL22, FBXL3, FBXL4, FBXL5, FBXL6, FBXL7, FBXL8, FBXL9P, FBXO10, FBXO11, FBXO15, FBXO17, FBXO21,
FBXO22, FBXO24, FBXO25, FBXO27, FBXO28, FBXO3, FBXO30, FBXO31, FBXO32, FBXO33, FBXO34, FBXO36, FBXO38, FBXO4, FBXO41, FBXO42, FBXO43, FBXO45, FBXO46, FBXO47, FBXO48, FBXO5, FBXO7, FBXO8, FBXO9,
FBXW11, FBXW2, FBXW4, FBXW5, FBXW7, FBXW8, FBXW9, FCER2, FCF1, FCGRT, FCHO1, FCHO2, FCHSD1, FCHSD2, FCRL5, FCRLA, FCSK, FDFT1, FDPS, FDX1, FDX2, FDXACB1, FDXR, FECH, FEM1A,
FEM1B, FEN1, FER, FERMT2, FERMT3, FERRY3, FES, FETUB, FEV, FEZ1, FEZ2, FFAR1, FGD3, FGD4, FGD5, FGD6, FGF1, FGF11, FGF12, FGF16, FGFR1, FGFR1OP2, FGFRL1, FGGY, FH,
FHAD1, FHIP1B, FHIP2A, FHIP2B, FHIT, FHL1, FHL2, FHL3, FHOD1, FIBP, FICD, FIG4, FIGN, FIGNL1, FILIP1L, FIMP1, FIP1L1, FIRRM, FIS1, FITM2, FIZ1, FJX1, FKBP10, FKBP11, FKBP14,
FKBP15, FKBP1A, FKBP2, FKBP3, FKBP4, FKBP5, FKBP7, FKBP8, FKBP9, FKRP, FKTN, FLAD1, FLCN, FLI1, FLII, FLNA, FLOT1, FLOT2, FLRT2, FLRT3, FLT1, FLT3LG, FLVCR1, FLVCR2, FLYWCH1,
FLYWCH2, FMC1, FMN2, FMNL2, FMNL3, FMO4, FMO5, FMR1, FN1, FN3K, FNBP1, FNBP1L, FNBP4, FNDC11, FNDC3A, FNDC3B, FNDC4, FNDC8, FNIP1, FNIP2, FNTA, FNTB, FOCAD, FOLR3, FOS,
FOSB, FOSL1, FOSL2, FOXA3, FOXC1, FOXC2, FOXF1, FOXH1, FOXI1, FOXJ2, FOXJ3, FOXK1, FOXK2, FOXL1, FOXM1, FOXN2, FOXN3, FOXO3, FOXO4, FOXP1, FOXP2, FOXP4, FOXRED1, FOXRED2, FPGS,
FPGT, FRA10AC1, FRAT1, FRAT2, FREM1, FREY1, FRG1, FRMD4A, FRMD4B, FRMD5, FRMD6, FRMD8, FRS2, FRS3, FRY, FRYL, FSAF1, FSBP, FSCN1, FSCN2, FSD1L, FSD2, FSIP1, FSTL1, FSTL3,
FTCD, FTH1, FTL, FTO, FTSJ1, FTSJ3, FUBP1, FUBP3, FUCA1, FUCA2, FUNDC1, FUNDC2, FUOM, FURIN, FUS, FUT4, FUT8, FUZ, FXN, FXR2, FXYD2, FXYD5, FYB2, FYCO1, FYN,
FYRD1, FYTTD1, FZD1, FZD2, FZD4, FZD5, FZD6, FZD8, FZD9, FZR1, G0S2, G2E3, G3BP1, G3BP2, G6PC3, G6PD, GAA, GAB1, GAB2, GABARAP, GABARAPL1, GABARAPL2, GABBR1, GABBR2, GABPA,
GABPB1, GABPB2, GABRA3, GABRB3, GABRE, GABRP, GADD45A, GADD45B, GADD45G, GADD45GIP1, GAK, GAL3ST4, GALC, GALE, GALK1, GALK2, GALM, GALNS, GALNT1, GALNT10, GALNT11, GALNT4, GALNT5, GALNT6, GALNT7,
GALNTL6, GALR2, GALT, GAN, GANAB, GANC, GAPDH, GAPDHS, GAPVD1, GAR1, GAREM1, GARIN2, GARIN5A, GARNL3, GARRE1, GARS1, GART, GAS2, GAS2L1, GAS2L3, GASK1B, GATA2, GATA3, GATA6, GATAD1,
GATAD2A, GATAD2B, GATB, GATC, GATD1, GATD3B, GATM, GBA1, GBA2, GBE1, GBF1, GBGT1, GBP2, GBP3, GBP4, GBX2, GCA, GCAT, GCC1, GCC2, GCDH, GCFC2, GCH1, GCHFR, GCK,
GCKR, GCLC, GCLM, GCN1, GCNA, GCNT1, GCNT2, GCSAM, GDAP2, GDE1, GDF1, GDF11, GDF15, GDF5, GDF6, GDF7, GDF9, GDI1, GDI2, GDPD1, GDPD5, GDPGP1, GEM, GEMIN2, GEMIN4,
GEMIN5, GEMIN6, GEMIN7, GEMIN8, GEN1, GET1, GET3, GET4, GFER, GFI1B, GFM1, GFM2, GFOD1, GFOD2, GFPT1, GFPT2, GFUS, GGA1, GGA2, GGA3, GGCT, GGCX, GGH, GGN, GGNBP2,
GGPS1, GGT1, GHDC, GHITM, GHR, GHRL, GID4, GID8, GIGYF2, GIMAP1, GIMAP1-GIMAP5, GIMAP4, GIMAP5, GIMAP6, GIMAP7, GIMAP8, GIN1, GINS1, GINS2, GINS3, GINS4, GIPC1, GIPC2, GIPR, GIT1,
GIT2, GJA1, GJC1, GJC3, GK5, GLA, GLB1, GLB1L, GLCCI1, GLCE, GLDC, GLE1, GLG1, GLI1, GLI3, GLIPR1, GLIPR1L2, GLIPR2, GLIS3, GLMN, GLMP, GLO1, GLOD4, GLRB, GLRX,
GLRX2, GLRX3, GLRX5, GLS, GLT8D1, GLT8D2, GLTP, GLUD1, GLUL, GLYCTK, GLYR1, GM2A, GMCL1, GMDS, GMEB1, GMEB2, GMIP, GMNN, GMPPA, GMPPB, GMPR, GMPR2, GMPS, GNA11, GNA12,
GNA13, GNAI1, GNAI2, GNAI3, GNAL, GNAQ, GNAS, GNAT2, GNB1, GNB1L, GNB2, GNB4, GNB5, GNE, GNG10, GNG11, GNG12, GNG13, GNG2, GNG3, GNG5, GNGT2, GNL1, GNL2, GNL3,
GNL3L, GNMT, GNPAT, GNPDA1, GNPDA2, GNPNAT1, GNPTAB, GNPTG, GNS, GOLGA1, GOLGA2, GOLGA3, GOLGA4, GOLGA5, GOLGA7, GOLGA8A, GOLGA8B, GOLGB1, GOLIM4, GOLM1, GOLM2, GOLPH3, GOLPH3L, GOLT1B, GON4L,
GON7, GOPC, GORAB, GORASP1, GORASP2, GOSR1, GOSR2, GOT1, GOT2, GPAA1, GPALPP1, GPAM, GPANK1, GPAT3, GPAT4, GPATCH1, GPATCH11, GPATCH2, GPATCH2L, GPATCH3, GPATCH4, GPATCH8, GPBAR1, GPBP1, GPBP1L1,
GPC2, GPCPD1, GPD1, GPD1L, GPD2, GPER1, GPHN, GPHRA, GPHRB, GPI, GPKOW, GPM6B, GPN1, GPN2, GPN3, GPR107, GPR108, GPR137, GPR137C, GPR141, GPR146, GPR148, GPR15, GPR155, GPR157,
GPR160, GPR161, GPR162, GPR171, GPR173, GPR176, GPR18, GPR180, GPR183, GPR19, GPR21, GPR35, GPR37, GPR78, GPR83, GPR85, GPR88, GPRASP2, GPRASP3, GPRC5A, GPRC5B, GPS2, GPSM1, GPSM2, GPSM3,
GPT, GPT2, GPX1, GPX2, GPX4, GPX7, GPX8, GRAMD1A, GRAMD1B, GRAMD2A, GRAMD2B, GRAMD4, GRB10, GRB2, GREB1, GRHPR, GRINA, GRIPAP1, GRK2, GRK4, GRK5, GRK6, GRM2, GRM4, GRN,
GRPEL1, GRPEL2, GRSF1, GRWD1, GSDMD, GSDME, GSK3A, GSK3B, GSKIP, GSN, GSPT1, GSPT2, GSR, GSS, GSTA4, GSTCD, GSTK1, GSTM1, GSTM3, GSTM4, GSTO1, GSTO2, GSTP1, GSTZ1, GTF2A1,
GTF2A2, GTF2B, GTF2E1, GTF2E2, GTF2F1, GTF2F2, GTF2H1, GTF2H2C, GTF2H3, GTF2H4, GTF2H5, GTF2I, GTF2IRD1, GTF2IRD2B, GTF3A, GTF3C1, GTF3C2, GTF3C3, GTF3C4, GTF3C5, GTF3C6, GTPBP1, GTPBP10, GTPBP2, GTPBP3,
GTPBP4, GTPBP6, GTPBP8, GTSE1, GUCD1, GUCY1B1, GUF1, GUK1, GULP1, GUSB, GVQW3, GXYLT1, GYG1, GYS1, GZF1, H1-0, H1-1, H1-10, H1-2, H1-3, H1-4, H1-5, H2AC11, H2AC12, H2AC14,
H2AC18, H2AC20, H2AC21, H2AC25, H2AC4, H2AC6, H2AC7, H2AJ, H2AX, H2AZ1, H2AZ2, H2BC11, H2BC12, H2BC13, H2BC14, H2BC15, H2BC17, H2BC18, H2BC21, H2BC26, H2BC3, H2BC4, H2BC5, H2BC9, H2BK1,
H3-3A, H3C1, H3C15, H4C1, H6PD, HABP4, HACD1, HACD2, HACD3, HACE1, HACL1, HACL2, HADH, HADHA, HADHB, HAGH, HAGHL, HAMP, HAP1, HAPLN1, HAPLN3, HAPSTR1, HARBI1, HARS1, HARS2,
HASPIN, HAT1, HAUS1, HAUS2, HAUS3, HAUS4, HAUS5, HAUS6, HAUS7, HAUS8, HAVCR2, HAX1, HBEGF, HBP1, HBS1L, HCCS, HCFC1, HCFC1R1, HCFC2, HCLS1, HCN3, HCST, HDAC1, HDAC10, HDAC11,
HDAC2, HDAC3, HDAC4, HDAC5, HDAC6, HDAC7, HDAC8, HDAC9, HDDC3, HDGF, HDGFL2, HDGFL3, HDHD2, HDHD3, HDHD5, HDIP1, HDLBP, HDX, HEATR1, HEATR4, HEATR5A, HEATR5B, HEATR6, HEBP1, HEBP2,
HECA, HECTD1, HECTD2, HECTD3, HECTD4, HECW2, HELB, HELLS, HELQ, HELZ, HELZ2, HEMK1, HEMK2, HENMT1, HERC1, HERC3, HERC4, HERC5, HERC6, HERPUD1, HERPUD2, HES1, HES2, HES4, HES6,
HESX1, HEXA, HEXB, HEXD, HEXIM1, HEXIM2, HEY1, HGD, HGH1, HGS, HGSNAT, HHAT, HHATL, HHEX, HHIP, HIBADH, HIBCH, HIC1, HIF1A, HIF1AN, HIGD1A, HIGD2A, HIGD2B, HIKESHI, HILPDA,
HINFP, HINT1, HINT3, HIP1, HIP1R, HIPK1, HIPK3, HIRA, HIRIP3, HIVEP1, HIVEP2, HIVEP3, HJURP, HJV, HK1, HK2, HK3, HLA-A, HLA-B, HLA-C, HLA-DMA, HLA-DMB, HLA-DPA1, HLA-DPB1, HLA-DRA,
HLA-F, HLCS, HLTF, HLX, HM13, HMBOX1, HMBS, HMCES, HMCN1, HMG20A, HMG20B, HMGA1, HMGB1, HMGB2, HMGB3, HMGCL, HMGCR, HMGCS1, HMGCS2, HMGN1, HMGN2, HMGN3, HMGN4, HMGN5, HMGXB3,
HMGXB4, HMMR, HMOX1, HMOX2, HMSD, HNF4A, HNMT, HNRNPA0, HNRNPA1, HNRNPA2B1, HNRNPA3, HNRNPAB, HNRNPC, HNRNPD, HNRNPDL, HNRNPF, HNRNPH1, HNRNPH2, HNRNPH3, HNRNPK, HNRNPL, HNRNPLL, HNRNPM, HNRNPR, HNRNPU,
HNRNPUL1, HNRNPUL2, HNRNPUL2-BSCL2, HOMER1, HOMER2, HOMER3, HOMEZ, HOOK2, HOOK3, HOPX, HOXA1, HOXA11, HOXA3, HOXA4, HOXA5, HOXA6, HOXA7, HOXA9, HOXB2, HOXB3, HOXB4, HOXB6, HOXB7, HOXB8, HOXB9,
HOXC4, HOXC9, HOXD1, HOXD3, HOXD8, HOXD9, HP1BP3, HPCAL1, HPDL, HPF1, HPS1, HPS3, HPS4, HPS5, HPS6, HPSE, HPX, HRAS, HRCT1, HRH1, HS1BP3, HS2ST1, HS3ST1, HS6ST1, HSBP1,
HSCB, HSD11B1L, HSD17B1, HSD17B10, HSD17B11, HSD17B12, HSD17B14, HSD17B4, HSD17B7, HSDL1, HSDL2, HSF1, HSF2, HSF2BP, HSP90AA1, HSP90AB1, HSP90B1, HSPA12A, HSPA12B, HSPA13, HSPA14, HSPA1A, HSPA1B, HSPA1L, HSPA2,
HSPA4, HSPA4L, HSPA5, HSPA8, HSPA9, HSPB1, HSPB6, HSPB8, HSPB9, HSPBAP1, HSPBP1, HSPD1, HSPE1, HSPE1-MOB4, HSPG2, HSPH1, HTATIP2, HTATSF1, HTD2, HTR1B, HTR1E, HTR5A, HTRA1, HTRA2, HTRA3,
HTRA4, HTT, HUS1, HUWE1, HVCN1, HYAL2, HYAL3, HYCC1, HYCC2, HYI, HYKK, HYLS1, HYOU1, HYPK, IAH1, IAPP, IARS1, IBA57, IBTK, ICA1, ICA1L, ICAM1, ICAM2, ICAM3, ICAM4,
ICE1, ICE2, ICMT, ID1, ID2, ID3, IDE, IDH1, IDH2, IDH3A, IDH3B, IDH3G, IDI1, IDNK, IDS, IDUA, IER2, IER3, IER3IP1, IER5, IER5L, IFFO1, IFFO2, IFI16, IFI27,
IFI27L1, IFI27L2, IFI30, IFI35, IFI44, IFI6, IFIH1, IFIT1B, IFIT3, IFIT5, IFITM10, IFITM2, IFITM3, IFNAR1, IFNAR2, IFNG, IFNGR1, IFNGR2, IFRD1, IFRD2, IFT122, IFT140, IFT172, IFT20, IFT22,
IFT25, IFT27, IFT38, IFT43, IFT46, IFT52, IFT54, IFT56, IFT57, IFT70A, IFT70B, IFT74, IFT80, IFT81, IFT88, IFTAP, IGBP1, IGF1, IGF2, IGF2BP1, IGF2BP2, IGF2BP3, IGF2R, IGFBP2, IGFBP3,
IGFBP4, IGFBP6, IGFBP7, IGFLR1, IGHA1, IGHJ5, IGHJ6, IGHMBP2, IGHV3-21, IGKV4-1, IGLJ3, IGLV3-1, IGSF11, IGSF22, IGSF9B, IHO1, IK, IKBIP, IKBKB, IKBKE, IKBKG, IKZF2, IKZF3, IKZF5, IL10RA,
IL10RB, IL11RA, IL13RA1, IL15, IL15RA, IL16, IL17D, IL17RA, IL17RC, IL17RD, IL18R1, IL19, IL1R1, IL1R2, IL1RAP, IL2, IL23A, IL23R, IL2RB, IL2RG, IL32, IL3RA, IL4I1, IL4R, IL5,
IL5RA, IL6, IL6R, IL6ST, ILF2, ILF3, ILK, ILKAP, ILRUN, IMMP1L, IMMP2L, IMMT, IMP3, IMP4, IMPA1, IMPA2, IMPACT, IMPDH1, IMPDH2, INAFM1, INAFM2, INCA1, INCENP, ING1, ING2,
ING3, ING4, ING5, INHBA, INIP, INKA1, INKA2, INMT-MINDY4, INO80, INO80B, INO80B-WBP1, INO80C, INO80D, INO80E, INPP1, INPP4A, INPP4B, INPP5A, INPP5B, INPP5D, INPP5E, INPP5F, INPP5K, INPPL1, INSIG1,
INSIG2, INSM2, INSR, INTS1, INTS10, INTS11, INTS12, INTS13, INTS14, INTS2, INTS3, INTS4, INTS5, INTS6, INTS6L, INTS7, INTS8, INTS9, INTU, INVS, IP6K1, IP6K2, IPMK, IPO11, IPO13,
IPO4, IPO5, IPO7, IPO8, IPPK, IQCB1, IQCC, IQCH, IQCK, IQCN, IQGAP1, IQSEC1, IQSEC2, IRAG2, IRAK1BP1, IRAK2, IRAK3, IRAK4, IREB2, IRF1, IRF2, IRF2BP1, IRF2BP2, IRF2BPL, IRF3,
IRF4, IRF6, IRF7, IRF8, IRF9, IRGM, IRGQ, IRS2, IRX5, ISCA1, ISCA2, ISCU, ISG15, ISG20, ISG20L2, ISL1, ISL2, ISLR2, ISOC1, ISOC2, IST1, ISY1, ISYNA1, ITCH, ITFG1,
ITFG2, ITGA10, ITGA2, ITGA3, ITGA5, ITGA6, ITGA7, ITGAE, ITGAL, ITGAV, ITGB1, ITGB1BP1, ITGB1BP2, ITGB3, ITGB3BP, ITGB5, ITGB6, ITGB7, ITGB8, ITK, ITM2B, ITPK1, ITPKB, ITPKC, ITPR1,
ITPR2, ITPR3, ITPRID2, ITPRIP, ITPRIPL2, ITSN1, ITSN2, IVD, IVL, IVNS1ABP, IWS1, IZUMO1, IZUMO4, JADE1, JADE2, JADE3, JAG1, JAG2, JAGN1, JAK1, JAK2, JAK3, JAM3, JARID2, JCAD,
JCHAIN, JKAMP, JMJD1C, JMJD4, JMJD6, JMJD7, JMJD8, JMY, JOSD1, JOSD2, JPT1, JPT2, JRK, JRKL, JSRP1, JTB, JUN, JUNB, JUND, JUP, KALRN, KANK1, KANK2, KANK3, KANSL1,
KANSL1L, KANSL2, KANSL3, KANTR, KARS1, KASH5, KAT14, KAT2A, KAT2B, KAT5, KAT6A, KAT6B, KAT7, KAT8, KATNA1, KATNAL1, KATNAL2, KATNB1, KATNBL1, KATNIP, KAZALD1, KAZN, KBTBD2, KBTBD3, KBTBD4,
KBTBD6, KBTBD7, KBTBD8, KCMF1, KCNAB2, KCNAB3, KCNC3, KCND1, KCNG1, KCNH1, KCNIP2, KCNJ15, KCNK1, KCNK6, KCNK7, KCNMB4, KCNN3, KCNQ2, KCNT2, KCTD1, KCTD10, KCTD11, KCTD12, KCTD13, KCTD15,
KCTD16, KCTD17, KCTD18, KCTD2, KCTD20, KCTD21, KCTD3, KCTD5, KCTD6, KCTD7, KCTD8, KCTD9, KDELR1, KDELR2, KDELR3, KDF1, KDM1A, KDM1B, KDM2A, KDM2B, KDM3A, KDM4A, KDM4B, KDM4C, KDM4D,
KDM5A, KDM5B, KDM5C, KDM6A, KDM6B, KDM7A, KDM8, KDR, KDSR, KEAP1, KHDC1, KHDC4, KHDRBS1, KHDRBS3, KHK, KHNYN, KHSRP, KIAA0040, KIAA0232, KIAA0319L, KIAA0513, KIAA0586, KIAA0753, KIAA0825, KIAA0930,
KIAA1143, KIAA1191, KIAA1217, KIAA1328, KIAA1549, KIAA1586, KIAA1614, KIAA1958, KIAA2013, KICS2, KIDINS220, KIF11, KIF13A, KIF13B, KIF15, KIF16B, KIF18A, KIF18B, KIF1B, KIF1C, KIF20A, KIF20B, KIF21A, KIF21B, KIF22,
KIF23, KIF25, KIF26B, KIF27, KIF2A, KIF2C, KIF3A, KIF3B, KIF3C, KIF4A, KIF5B, KIF7, KIF9, KIFAP3, KIFBP, KIFC1, KIFC2, KIFC3, KIN, KIRREL1, KIT, KITLG, KIZ, KLC1, KLC2,
KLC4, KLF10, KLF11, KLF13, KLF16, KLF2, KLF3, KLF4, KLF5, KLF6, KLF7, KLHDC1, KLHDC10, KLHDC2, KLHDC3, KLHDC4, KLHDC8B, KLHL10, KLHL11, KLHL12, KLHL13, KLHL17, KLHL18, KLHL2, KLHL20,
KLHL21, KLHL22, KLHL23, KLHL24, KLHL25, KLHL26, KLHL27, KLHL28, KLHL29, KLHL3, KLHL36, KLHL4, KLHL42, KLHL5, KLHL6, KLHL7, KLHL8, KLHL9, KLLN, KLRD1, KLRG1, KMO, KMT2A, KMT2B, KMT2C,
KMT2D, KMT2E, KMT5A, KMT5B, KMT5C, KNDC1, KNL1, KNOP1, KNSTRN, KNTC1, KPNA1, KPNA2, KPNA3, KPNA4, KPNA5, KPNA6, KPNB1, KPTN, KRABD2, KRABD4, KRABD5, KRCC1, KRI1, KRIT1, KRR1,
KRT15, KRT18, KRT19, KRT8, KRT80, KRTAP13-3, KRTAP4-2, KRTAP4-5, KRTCAP2, KSR1, KTI12, KTN1, KXD1, KYAT1, KYAT3, L2HGDH, L3HYPDH, L3MBTL1, L3MBTL2, L3MBTL3, LACC1, LACTB, LACTB2, LAGE3, LAMA4,
LAMA5, LAMB1, LAMB2, LAMC1, LAMP1, LAMP2, LAMP3, LAMTOR1, LAMTOR2, LAMTOR3, LAMTOR4, LAMTOR5, LANCL1, LAP3, LAPTM4A, LAPTM4B, LAPTM5, LARP1, LARP1B, LARP4, LARP4B, LARP6, LARP7, LARS1, LARS2,
LAS1L, LASP1, LAT2, LATS1, LATS2, LBH, LBHD1, LBR, LBX2, LCA5, LCA5L, LCAT, LCK, LCLAT1, LCMT1, LCMT2, LCOR, LCORL, LCP1, LCT, LDAF1, LDAH, LDB1, LDB2, LDHA,
LDHB, LDLR, LDLRAD3, LDLRAD4, LDOC1, LEAP2, LEKR1, LEMD2, LEMD3, LENEP, LENG8, LEO1, LEPR, LEPROT, LEPROTL1, LETM1, LETM2, LETMD1, LFNG, LGALS1, LGALS16, LGALS3, LGALSL, LGMN, LGR4,
LHFPL2, LHPP, LHX4, LIAS, LIAT1, LIFR, LIG1, LIG3, LIG4, LILRB1, LIM2, LIMA1, LIMD1, LIMD2, LIMK1, LIMK2, LIMS1, LIMS2, LIN37, LIN52, LIN54, LIN7A, LIN7B, LIN7C, LIN9,
LINC02693, LINC02898, LIPA, LIPE, LIPG, LIPH, LIPT1, LIPT2, LIX1L, LLGL1, LLPH, LMAN2, LMAN2L, LMBR1, LMBR1L, LMBRD1, LMBRD2, LMCD1, LMF1, LMF2, LMLN, LMNA, LMNB1, LMNB2, LMNTD2,
LMO2, LMO4, LMO7, LMTK2, LMTK3, LNP1, LNPEP, LNPK, LNX2, LOC440313, LOC441493, LOC645967, LOC730098, LONP1, LONP2, LONRF1, LONRF3, LOX, LOXHD1, LOXL1, LOXL2, LOXL3, LPAR2, LPAR6, LPCAT1,
LPCAT2, LPCAT3, LPCAT4, LPGAT1, LPIN2, LPP, LPXN, LRATD2, LRBA, LRCH1, LRCH3, LRCH4, LRFN3, LRFN4, LRIF1, LRIG1, LRIG2, LRIG3, LRMDA, LRP1, LRP10, LRP12, LRP2BP, LRP3, LRP5,
LRP5L, LRP6, LRPAP1, LRPPRC, LRR1, LRRC1, LRRC14, LRRC17, LRRC20, LRRC23, LRRC24, LRRC27, LRRC28, LRRC37A3, LRRC37B, LRRC4, LRRC40, LRRC41, LRRC42, LRRC45, LRRC46, LRRC47, LRRC49, LRRC4C, LRRC57,
LRRC58, LRRC59, LRRC61, LRRC63, LRRC70, LRRC73, LRRC75B, LRRC8A, LRRC8B, LRRC8C, LRRC8D, LRRCC1, LRRD1, LRRFIP1, LRRFIP2, LRRIQ3, LRRK1, LRRK2, LRRN2, LRRTM3, LRSAM1, LRTM2, LRTOMT, LRWD1, LSG1,
LSM1, LSM10, LSM12, LSM14A, LSM14B, LSM2, LSM3, LSM4, LSM5, LSM6, LSM7, LSM8, LSMEM1, LSMEM2, LSP1, LSR, LSS, LTA4H, LTAP1, LTB, LTB4R2, LTBP1, LTBP2, LTBP3, LTBP4,
LTBR, LTN1, LTO1, LTV1, LUC7L, LUC7L2, LUC7L3, LURAP1, LURAP1L, LUZP1, LXN, LY6G5C, LY6K, LY86, LY9, LY96, LYAR, LYL1, LYN, LYPD1, LYPD5, LYPD6, LYPLA1, LYPLA2, LYPLAL1,
LYRM1, LYRM2, LYRM4, LYRM7, LYRM9, LYSET, LYSMD1, LYSMD2, LYSMD3, LYSMD4, LYST, LYVE1, LYZL2, LZIC, LZTFL1, LZTR1, LZTS2, LZTS3, M6PR, MAB21L3, MACF1, MACIR, MACO1, MACROD1, MACROH2A1,
MAD1L1, MAD2L1, MAD2L1BP, MADCAM1, MADD, MAEA, MAF1, MAFA, MAFB, MAFF, MAFG, MAFK, MAGED1, MAGED2, MAGEF1, MAGEH1, MAGI1, MAGI2, MAGI3, MAGOH, MAGOHB, MAGT1, MAIP1, MAJIN, MAK,
MAK16, MALSU1, MALT1, MAMDC4, MAML1, MAML2, MAML3, MAMLD1, MAN1A1, MAN1A2, MAN1B1, MAN2A1, MAN2A2, MAN2B1, MAN2B2, MAN2C1, MANBA, MANBAL, MANEA, MANF, MANSC1, MAOA, MAP1A, MAP1B, MAP1LC3A,
MAP1LC3B, MAP1S, MAP2, MAP2K1, MAP2K2, MAP2K3, MAP2K4, MAP2K5, MAP2K6, MAP2K7, MAP3K1, MAP3K10, MAP3K11, MAP3K12, MAP3K13, MAP3K14, MAP3K2, MAP3K21, MAP3K3, MAP3K4, MAP3K5, MAP3K7, MAP3K7CL, MAP3K8, MAP4,
MAP4K1, MAP4K2, MAP4K3, MAP4K4, MAP4K5, MAP7, MAP7D1, MAP7D3, MAPDA, MAPK1, MAPK10, MAPK11, MAPK12, MAPK14, MAPK1IP1L, MAPK3, MAPK6, MAPK7, MAPK8, MAPK8IP3, MAPK9, MAPKAP1, MAPKAPK2, MAPKAPK3, MAPKAPK5,
MAPKBP1, MAPRE2, MAPT, MARCHF2, MARCHF3, MARCHF4, MARCHF5, MARCHF6, MARCHF7, MARCHF8, MARCKS, MARCKSL1, MARCOL, MARF1, MARK1, MARK2, MARK3, MARK4, MARS1, MARS2, MARVELD1, MASP2, MAST2, MAST4, MASTL,
MAT2A, MAT2B, MATCAP1, MATCAP2, MATR3, MAU2, MAVS, MAX, MAZ, MB21D2, MBD1, MBD2, MBD3, MBD4, MBD5, MBD6, MBIP, MBLAC2, MBNL1, MBNL2, MBNL3, MBOAT1, MBOAT2, MBOAT7, MBTD1,
MBTPS1, MBTPS2, MC1R, MCAM, MCAT, MCC, MCCC1, MCCC2, MCCD1, MCEE, MCFD2, MCL1, MCM10, MCM2, MCM3, MCM3AP, MCM4, MCM5, MCM6, MCM7, MCM8, MCM9, MCMBP, MCMDC2, MCOLN1,
MCPH1, MCRIP1, MCRIP2, MCRS1, MCTP1, MCTP2, MCTS1, MCU, MCUB, MCUR1, MDC1, MDFI, MDFIC, MDH1, MDH1B, MDH2, MDM2, MDM4, MDN1, MDP1, ME1, ME2, ME3, MEA1, MEAF6,
MECOM, MECP2, MECR, MED1, MED10, MED11, MED12, MED13, MED13L, MED14, MED15, MED16, MED17, MED18, MED19, MED20, MED21, MED22, MED23, MED24, MED25, MED26, MED27, MED28, MED29,
MED30, MED31, MED4, MED6, MED7, MED8, MED9, MEDAG, MEF2A, MEF2B, MEF2C, MEF2D, MEGF6, MEGF8, MEGF9, MEI1, MEIG1, MEIOB, MEIOSIN, MEIS1, MEIS2, MELK, MELTF, MEMO1, MEN1,
MEOX2, MEPCE, MERTK, MESD, MEST, METAP1, METAP1D, METAP2, METTL1, METTL13, METTL14, METTL15, METTL16, METTL17, METTL18, METTL21A, METTL22, METTL23, METTL25, METTL25B, METTL26, METTL27, METTL2A, METTL2B, METTL3,
METTL4, METTL5, METTL6, METTL8, METTL9, MEX3A, MEX3B, MEX3C, MEX3D, MFAP1, MFAP2, MFAP3, MFAP3L, MFAP4, MFF, MFGE8, MFHAS1, MFN1, MFN2, MFNG, MFRP, MFSD1, MFSD11, MFSD12, MFSD2A,
MFSD6L, MFSD8, MGA, MGAT1, MGAT2, MGAT4A, MGAT4B, MGAT5, MGLL, MGME1, MGMT, MGP, MGRN1, MGST1, MGST2, MGST3, MIA2, MIA3, MIB1, MIB2, MICAL1, MICAL2, MICAL3, MICALL1, MICALL2,
MICB, MICOS10, MICOS10-NBL1, MICOS13, MICU1, MICU2, MICU3, MID1, MID1IP1, MID2, MIDEAS, MIDN, MIEF1, MIEF2, MIEN1, MIER1, MIER2, MIER3, MIF, MIF4GD, MIGA1, MIGA2, MIIP, MILR1, MIMS1,
MINDY1, MINDY2, MINDY3, MINK1, MINPP1, MIOS, MIP, MIPEP, MIPOL1, MIR1915HG, MIS12, MIS18A, MIS18BP1, MISFA, MITD1, MITF, MIX23, MKKS, MKLN1, MKNK1, MKNK2, MKRN1, MKRN2, MKRN2OS, MKRN3,
MKS1, MLEC, MLF1, MLF2, MLH1, MLH3, MLKL, MLLT10, MLLT3, MLLT6, MLST8, MLX, MLXIP, MLYCD, MMAB, MMACHC, MMADHC, MMD, MME, MMEL1, MMP1, MMP11, MMP14, MMP16, MMP2,
MMP24OS, MMP28, MMRN1, MMRN2, MMS19, MMS22L, MMUT, MNAT1, MND1, MNMIP1, MNS1, MNT, MOAP1, MOB1A, MOB1B, MOB2, MOB3A, MOB3C, MOB4, MOCOS, MOCS1, MOCS2, MOCS3, MOGS, MON1A,
MON1B, MON2, MORC2, MORC3, MORC4, MORF4L1, MORF4L2, MORN1, MORN2, MORN3, MORN4, MORN5, MOSMO, MOSPD1, MOSPD2, MOSPD3, MOV10, MOV10L1, MPC1, MPC2, MPDU1, MPDZ, MPEG1, MPG, MPHOSPH10,
MPHOSPH6, MPHOSPH8, MPHOSPH9, MPI, MPIG6B, MPLKIP, MPND, MPO, MPP3, MPPE1, MPRIP, MPST, MPV17, MPV17L2, MPZ, MPZL1, MPZL2, MPZL3, MRAS, MRC2, MRE11, MRFAP1, MRFAP1L1, MRGBP, MRI1,
MRM1, MRM2, MRM3, MRNIP, MROH1, MROH6, MROH8, MRPL1, MRPL10, MRPL11, MRPL12, MRPL13, MRPL14, MRPL15, MRPL16, MRPL17, MRPL18, MRPL19, MRPL2, MRPL20, MRPL21, MRPL22, MRPL24, MRPL27, MRPL28,
MRPL3, MRPL30, MRPL32, MRPL33, MRPL34, MRPL35, MRPL36, MRPL37, MRPL38, MRPL39, MRPL4, MRPL40, MRPL42, MRPL43, MRPL44, MRPL45, MRPL46, MRPL47, MRPL48, MRPL49, MRPL50, MRPL51, MRPL52, MRPL53, MRPL54,
MRPL55, MRPL57, MRPL58, MRPL9, MRPS10, MRPS11, MRPS12, MRPS14, MRPS15, MRPS16, MRPS17, MRPS18A, MRPS18B, MRPS18C, MRPS2, MRPS21, MRPS22, MRPS23, MRPS24, MRPS25, MRPS26, MRPS27, MRPS28, MRPS30, MRPS31,
MRPS33, MRPS34, MRPS35, MRPS5, MRPS6, MRPS7, MRPS9, MRRF, MRS2, MRTFA, MRTFB, MRTO4, MS4A1, MS4A14, MS4A18, MS4A7, MSANTD1, MSANTD2, MSANTD3, MSANTD4, MSC, MSGN1, MSH2, MSH3, MSH4,
MSH5, MSH6, MSL1, MSL2, MSL3, MSLNL, MSMO1, MSMP, MSR1, MSRA, MSRB1, MSRB2, MSRB3, MST1, MST1R, MSTO1, MSX1, MT-ND4, MT1A, MT1E, MT1X, MT2A, MTA1, MTA2, MTA3,
MTAP, MTARC2, MTBP, MTCH1, MTCH2, MTCL1, MTCL2, MTCP1, MTDH, MTERF1, MTERF2, MTERF3, MTERF4, MTF1, MTF2, MTFMT, MTFP1, MTFR1, MTFR1L, MTFR2, MTG1, MTG2, MTHFD1, MTHFD1L, MTHFD2,
MTHFD2L, MTHFR, MTHFS, MTHFSD, MTIF2, MTIF3, MTLN, MTM1, MTMR1, MTMR10, MTMR12, MTMR14, MTMR2, MTMR3, MTMR4, MTMR7, MTMR9, MTNAP1, MTO1, MTOR, MTPAP, MTPN, MTR, MTRES1, MTREX,
MTRF1, MTRF1L, MTRFR, MTRNR2L1, MTRR, MTSS1, MTSS2, MTTP, MTUS1, MTX1, MTX2, MTX3, MUC1, MUC17, MUC5AC, MUL1, MUS81, MUTYH, MVB12A, MVB12B, MVD, MVK, MVP, MX1, MX2
